microRNA set: 22345437
Species: Homo sapiens
Database: miEAA, miRBase Pubmed precursor

microRNAs (3):
hsa-mir-6125, hsa-mir-6126, hsa-mir-6124
